# 4-nonylphenol

Organism: Homo sapiens
Source: Harmonizome dataset CTD Gene-Chemical Interactions
Set type: chemical
Association: gene-chemical associations by manual literature curation
Measurement: association by literature curation

A member of the class of phenols that is phenol which is para-substituted with a nonyl group. (Chemical Entities of Biological Interest Ontology, CHEBI_34440)

Genes (40):
- ADIPOQ (adiponectin, C1Q and collagen domain containing)
- AFP (alpha fetoprotein)
- AHR (aryl hydrocarbon receptor)
- AR (androgen receptor)
- BID (BH3 interacting domain death agonist)
- CASP3 (caspase 3)
- CASP8 (caspase 8)
- CASP9 (caspase 9)
- CHRNA3 (cholinergic receptor nicotinic alpha 3 subunit)
- CHRNA4 (cholinergic receptor nicotinic alpha 4 subunit)
- CHRNB2 (cholinergic receptor nicotinic beta 2 subunit)
- CHRNB4 (cholinergic receptor nicotinic beta 4 subunit)
- CREB1 (cAMP responsive element binding protein 1)
- CSF2 (colony stimulating factor 2)
- DNMT3A (DNA methyltransferase 3 alpha)
- DNMT3B (DNA methyltransferase 3 beta)
- DNMT3L (DNA methyltransferase 3 like)
- ESR1 (estrogen receptor 1)
- ESR2 (estrogen receptor 2)
- FOS (Fos proto-oncogene, AP-1 transcription factor subunit)
- GH1 (growth hormone 1)
- HSD11B1 (hydroxysteroid 11-beta dehydrogenase 1)
- HSD11B2 (hydroxysteroid 11-beta dehydrogenase 2)
- IFNG (interferon gamma)
- IL10 (interleukin 10)
- IL1B (interleukin 1 beta)
- IL4 (interleukin 4)
- LEP (leptin)
- LHB (luteinizing hormone subunit beta)
- MAPK1 (mitogen-activated protein kinase 1)
- MAPK3 (mitogen-activated protein kinase 3)
- NR1I2 (nuclear receptor subfamily 1 group I member 2)
- NR1I3 (nuclear receptor subfamily 1 group I member 3)
- P4HB (prolyl 4-hydroxylase subunit beta)
- PRL (prolactin)
- S100G (S100 calcium binding protein G)
- SHBG (sex hormone binding globulin)
- SKIL (SKI like proto-oncogene)
- SMAD3 (SMAD family member 3)
- TNF (tumor necrosis factor)

Link: http://ctdbase.org/detail.go?type=chem&acc=C041594
